Organism: Homo sapiens
Source: Enrichr library Virus-Host PPI P-HIPSTer 2020
Set type: human proteins that interact, or are predicted to interact, with a virus or viral protein
Resource: http://phipster.org/

Genes (24):
APP, B2M, BRCA1, CD8A, CTNNB1, ELAVL1, EP300, ESR1, FN1, GRB2, HNRNPK, NPM1, PCBP1, PFAS, RBFOX2, RBM4, RBM8A, SRC, SREK1, STAT1, STAT3, SUMO2, TP53, VCAM1

Gene set: Human adenovirus 65 E4 ORF3
